Transcription factor: TBX4 (T-box transcription factor 4)
Species: Homo sapiens
Database: ChEA3 tissue library, retina
Content: genes co-expressed with the factor in samples of this tissue

Co-expressed genes (300):
RP11-98P2.1, HSD17B13, COLEC10, CCR4, AICDA, MTND6P20, IZUMO2, SPACA3, NUTM1, MYCBPAP, MPIG6B, KLK2, RP11-466F5.6, MUC5B, SIGLEC11, IL5RA, IGHVII-30-43, CYLC2, AC156455.2, MTND4P2, TMEM78, CD300LD, BST1, OR5A1, AC005086.2,
FFAR2, GOLGA6L2, WNT9B, MTND4LP17, C1orf105, CHIA, NPAP1P2, BPI, IQCF1, ODAPH, TMPRSS13, TARM1, AC005281.1, MTND1P14, MTND2P33, ARHGEF38, TMEM105, HMGN1P10, PABPC1P11, PLA2G4D, LL22NC03-80A10.11, RP11-58E21.1, CTRC, DNASE1L3, CTC-543D15.1,
MCPH1, CCL16, RP11-432M8.5, TREML2, CCDC162P, KLRK1, TDRD1, SCGB2A2, KCTD19, AGBL1, RP11-848G14.5, RP11-104C4.6, PRR27, GHRHR, RP11-2I17.1, FFAR4, BPIFA4P, MRPS17P1, MGAT4EP, PRR30, RP11-358N4.6, AC004824.1, AC004824.2, SPMIP11, SCML4,
RP11-375N15.1, SMPD4P1, CLPS, AC027612.6, OLA1P2, IKZF3, DNAH10, PCDHB1, SPMIP5, RP11-823P9.3, LPO, VN2R3P, KB-1980E6.2, IL12RB1, MUC2, RP3-454G6.2, ITGAL, MEOX2, BIN2P1, RP11-163O19.10, MTCO1P25, CH17-60O17.11, IGHVII-44-2D, DCDC2C, CDHR4,
AC114812.10, STPG4, AC092933.4, HMGB1P8, EFCAB11, ZC3H12D, HSP90AB7P, BCL2L15, LAIR1, UBASH3A, RP5-859M6.1, MC2R, SYCP1, UGT2A1, TPTE2, KRT26, STRC, LCN15, RNF125, RP11-492D6.3, LINC03042, EYA3, CATSPERB, TMEM213, IL21R,
POTEA, CD22, MTCO1P48, ASB4, CATIP, ZAN, OR1C1, SLC14A2, RP11-536C10.13, CD226, MPL, RPL31P60, GSTT4, BCL2L14, ITK, RPS29P13, FER1L5, GPX6, RP11-652G5.1, SCRG1, GPR132, CYP4F3, AL354828.1, CYP4F30P, CTSE,
CTB-23I7.1, RP11-368M16.3, TRIM73, ANKS4B, OR52E8, BMS1P12, IL36B, GOLGA6B, APOA2, RP11-382D8.5, CD28, GDPGP1, PDE10A, GTSF1, LOXHD1, ADRA1A, HRH4, OR1E2, CTD-2369P2.10, OR10K2, VWA5B1, HNRNPA3P4, SHISAL2A, METTL21EP, PLIN5,
RP11-157L3.11, SSX2B, CCL5, CCL22, FAM120C, RP3-499B10.3, PRAM1, MEFV, SLC36A2, TMEM52B, IZUMO1, FBXW12, SPRYD4, BX004987.1, POTEI, MTND4P24, BNIP3P28, LHFPL5, USP18, ARL11, AC110926.4, ANKRD30A, CCNYL2, FCN1, NIBAN3,
CTD-2132H18.5, RAD9B, PBOV1, METTL8, MARVELD3, UGT1A1, DNAJC5B, RGSL1, COL6A4P1, COL6A5, RP11-169D4.4, SERPINA9, HAP1, ATP5MGL, TRAPPC3L, CDKL1, CFAP74, KRT42P, HAMP, FAM153CP, CD180, MARK2P4, PRSS55, RP11-58H15.3, CEACAM22P,
FAM169BP, USP41P, CTCFL, DMBT1L1, C5AR2, CTD-2026D20.3, MTATP6P20, USP17L11, OR52W1, PPP5D1P, TECRL, RP11-294C11.8, RP11-362F19.2, RP11-286N22.8, RBM22P2, ELAPOR1, NFAM1, AGXT, OTOA, G6PC1, RAB6C-AS1, ZNF969P, MTCO3P17, GOLGA6L7, CASP16P,
RP11-15G8.1, RP11-346I3.2, AC136289.1, CTD-2206N4.4, FAR2P4, KLK3, CLEC1A, PRDM14, ZNF667, OR5I1, ZBTB8A, SNX29P2, MTND4P23, NOS1, LST1, HTR3B, SYNPO2L, LRRD1, INSC, RP11-797H7.1, SPATA17, PKHD1L1, MS4A10, GOLGA6L1, RP11-333E13.4,
MCM9, RP5-1000K24.2, PTPRVP, FAM221A, ZNF396, LECT2, PDE4C, TMEM236, GPR141, RP11-421K23.1, OPRM1, TNFRSF13C, RP11-177B4.1, LAX1, ENPP7P8, ZBTB8B, ACBD7, RP11-762H8.2, ACSM5P1, CRTAM, HTR3A, RPL23AP82, SNTN, MUCL3, AL596220.1
